# MP_INCREASED_MINIATURE_INHIBITORY_POSTSYNAPTIC_CURRENT_AMPLITUDE

Organism: Mus musculus
Source: MSigDB 2026.2.Mm, Mammalian Phenotype Ontology

increase in the size (height or maximum displacement) of the miniature inhibitory postsynaptic current wave

Members (12):
Cc2d1a, Clptm1, Dnm1, Eif4ebp2, Eif4g1, Gabrb1, Gabrg2, Grid2, Mecp2, Nptn, Syngap1, Zdhhc7

Exact source: MP:0014384
